Organism: Xenopus tropicalis
Source: Gene Ontology annotations
Aspect: molecular function
Evidence codes: IBA biological aspect of ancestor

Genes annotated directly (1):
- saysd1 (SAYSVFN motif domain containing 1): enables, IBA

GO term: UFM1-modified protein reader activity
A molecular adaptor recognizes and binds a target protein containing a UFM1 modification and brings the target protein into contact with another protein to allow those proteins to function in a coordinated way.
Identifier: GO:0141185
Synonyms: UFM1 modified protein reader activity; UFM1-dependent protein binding
Parent terms: is a ubiquitin-like protein reader activity
